Organism: Homo sapiens
Source: Probes & Drugs

Targets (4):
- EGFR (epidermal growth factor receptor): biochemical pActivity 7.76; cellular pActivity 7.76
- NFKB1 (nuclear factor kappa B subunit 1): biochemical pActivity 5.39
- NFKB2 (nuclear factor kappa B subunit 2): biochemical pActivity 5.39
- RELA (RELA proto-oncogene, NF-kB subunit): biochemical pActivity 5.39

Compound: PD134672
